CHEMBL2062936
Homo sapiens, Probes & Drugs

Targets (118):
- CSNK1D (casein kinase 1 delta): biochemical pActivity 7.7
- SRPK1 (SRSF protein kinase 1): biochemical pActivity 6.0
- CDC7 (cell division cycle 7): biochemical pActivity 9.8
- PRKCI (protein kinase C iota): biochemical pActivity 5.6
- CSNK1A1 (casein kinase 1 alpha 1): biochemical pActivity 7.2
- LCK (LCK proto-oncogene, Src family tyrosine kinase): biochemical pActivity 5.9
- LRRK2 (leucine rich repeat kinase 2): biochemical pActivity 8.1
- TNK2 (tyrosine kinase non receptor 2): biochemical pActivity 5.5
- NEK2 (NIMA related kinase 2): biochemical pActivity 5.2
- KDR (kinase insert domain receptor): biochemical pActivity 6.6
- LTK (leukocyte receptor tyrosine kinase): biochemical pActivity 6.6
- CSNK2A1 (casein kinase 2 alpha 1): biochemical pActivity 6.8
- ROCK1 (Rho associated coiled-coil containing protein kinase 1): biochemical pActivity 8.1
- CDK5 (cyclin dependent kinase 5): biochemical pActivity 8.0
- MAP2K2 (mitogen-activated protein kinase kinase 2): biochemical pActivity 7.3
- PDPK1 (3-phosphoinositide dependent protein kinase 1): biochemical pActivity 6.3
- FGFR1 (fibroblast growth factor receptor 1): biochemical pActivity 5.7
- JAK2 (Janus kinase 2): biochemical pActivity 6.7
- PKN2 (protein kinase N2): biochemical pActivity 8.1
- ABL1 (ABL proto-oncogene 1, non-receptor tyrosine kinase): biochemical pActivity 6.2
- IKBKE (inhibitor of nuclear factor kappa B kinase subunit epsilon): biochemical pActivity 6.1
- CDC42BPA (CDC42 binding protein kinase alpha): biochemical pActivity 7.5
- ITK (IL2 inducible T cell kinase): biochemical pActivity 6.4
- MKNK2 (MAPK interacting serine/threonine kinase 2): biochemical pActivity 7.4
- DYRK4 (dual specificity tyrosine phosphorylation regulated kinase 4): biochemical pActivity 5.5
- CDK8 (cyclin dependent kinase 8): biochemical pActivity 9.1
- MINK1 (misshapen like kinase 1): biochemical pActivity 8.5
- ROS1 (ROS proto-oncogene 1, receptor tyrosine kinase): biochemical pActivity 6.8
- INSR (insulin receptor): biochemical pActivity 6.4
- PRKCD (protein kinase C delta): biochemical pActivity 7.2
- BRSK1 (BR serine/threonine kinase 1): biochemical pActivity 6.0
- CSNK1G3 (casein kinase 1 gamma 3): biochemical pActivity 6.2
- PRKACA (protein kinase cAMP-activated catalytic subunit alpha): biochemical pActivity 7.5
- SYK (spleen associated tyrosine kinase): biochemical pActivity 6.0
- PDGFRA (platelet derived growth factor receptor alpha): biochemical pActivity 6.0
- CDK1 (cyclin dependent kinase 1): biochemical pActivity 7.4
- MAPKAPK2 (MAPK activated protein kinase 2): biochemical pActivity 5.4
- IRAK1 (interleukin 1 receptor associated kinase 1): biochemical pActivity 7.1
- AKT2 (AKT serine/threonine kinase 2): biochemical pActivity 5.3
- PRKD3 (protein kinase D3): biochemical pActivity 7.8
- MAP4K2 (mitogen-activated protein kinase kinase kinase kinase 2): biochemical pActivity 7.4
- CDK2 (cyclin dependent kinase 2): biochemical pActivity 7.9
- MAPK13 (mitogen-activated protein kinase 13): biochemical pActivity 6.9
- FLT4 (fms related receptor tyrosine kinase 4): biochemical pActivity 6.7
- PRKAA1 (protein kinase AMP-activated catalytic subunit alpha 1): biochemical pActivity 6.9
- PRKX (protein kinase cAMP-dependent X-linked catalytic subunit): biochemical pActivity 7.2
- MAPK12 (mitogen-activated protein kinase 12): biochemical pActivity 6.8
- FES (FES proto-oncogene, tyrosine kinase): biochemical pActivity 6.1
- ACVR1 (activin A receptor type 1): biochemical pActivity 5.9
- PBK (PDZ binding kinase): biochemical pActivity 5.5
- AURKB (aurora kinase B): biochemical pActivity 6.3
- CAMK2D (calcium/calmodulin dependent protein kinase II delta): biochemical pActivity 7.2
- PIM2 (Pim-2 proto-oncogene, serine/threonine kinase): biochemical pActivity 6.4
- TAOK1 (TAO kinase 1): biochemical pActivity 6.3
- CSNK1G1 (casein kinase 1 gamma 1): biochemical pActivity 6.5
- PRKCQ (protein kinase C theta): biochemical pActivity 7.8
- CDK7 (cyclin dependent kinase 7): biochemical pActivity 6.6
- FRK (fyn related Src family tyrosine kinase): biochemical pActivity 6.4
- PRKG2 (protein kinase cGMP-dependent 2): biochemical pActivity 6.0
- FLT3 (fms related receptor tyrosine kinase 3): biochemical pActivity 7.9
- GSK3A (glycogen synthase kinase 3 alpha): biochemical pActivity 7.2
- MAPKAPK5 (MAPK activated protein kinase 5): biochemical pActivity 6.1
- TBK1 (TANK binding kinase 1): biochemical pActivity 6.0
- PLK1 (polo like kinase 1): biochemical pActivity 6.6
- MARK3 (microtubule affinity regulating kinase 3): biochemical pActivity 7.3
- MST1R (macrophage stimulating 1 receptor): biochemical pActivity 7.0
- SLK (STE20 like kinase): biochemical pActivity 6.3
- HIPK4 (homeodomain interacting protein kinase 4): biochemical pActivity 6.4
- STK3 (serine/threonine kinase 3): biochemical pActivity 7.3
- RPS6KA3 (ribosomal protein S6 kinase A3): biochemical pActivity 7.0
- DAPK3 (death associated protein kinase 3): biochemical pActivity 7.1
- EGFR (epidermal growth factor receptor): biochemical pActivity 6.1
- AKT1 (AKT serine/threonine kinase 1): biochemical pActivity 5.7
- PRKCG (protein kinase C gamma): biochemical pActivity 6.7
- CAMK2B (calcium/calmodulin dependent protein kinase II beta): biochemical pActivity 7.0
- NTRK1 (neurotrophic receptor tyrosine kinase 1): biochemical pActivity 6.4
- PAK1 (p21 (RAC1) activated kinase 1): biochemical pActivity 5.9
- STK17A (serine/threonine kinase 17a): biochemical pActivity 7.4
- PAK4 (p21 (RAC1) activated kinase 4): biochemical pActivity 7.6
- DYRK1B (dual specificity tyrosine phosphorylation regulated kinase 1B): biochemical pActivity 8.6
- FER (FER tyrosine kinase): biochemical pActivity 6.7
- CSF1R (colony stimulating factor 1 receptor): biochemical pActivity 6.7
- PIM3 (Pim-3 proto-oncogene, serine/threonine kinase): biochemical pActivity 5.5
- CAMK2A (calcium/calmodulin dependent protein kinase II alpha): biochemical pActivity 6.8
- CDK9 (cyclin dependent kinase 9): biochemical pActivity 8.9
- CSNK1G2 (casein kinase 1 gamma 2): biochemical pActivity 6.2
- RPS6KB1 (ribosomal protein S6 kinase B1): biochemical pActivity 7.0
- NTRK2 (neurotrophic receptor tyrosine kinase 2): biochemical pActivity 6.4
- DYRK3 (dual specificity tyrosine phosphorylation regulated kinase 3): biochemical pActivity 8.3
- SRMS (src-related kinase lacking C-terminal regulatory tyrosine and N-terminal myristylation sites): biochemical pActivity 6.1
- IRAK4 (interleukin 1 receptor associated kinase 4): biochemical pActivity 7.4
- GSK3B (glycogen synthase kinase 3 beta): biochemical pActivity 7.3
- TSSK1B (testis specific serine kinase 1B): biochemical pActivity 6.9
- MAPK8 (mitogen-activated protein kinase 8): biochemical pActivity 6.6
- PIM1 (Pim-1 proto-oncogene, serine/threonine kinase): biochemical pActivity 6.0
- MAPK9 (mitogen-activated protein kinase 9): biochemical pActivity 6.6
- MAP4K5 (mitogen-activated protein kinase kinase kinase kinase 5): biochemical pActivity 7.1
- TYK2 (tyrosine kinase 2): biochemical pActivity 6.0
- MELK (maternal embryonic leucine zipper kinase): biochemical pActivity 8.3
- PRKD2 (protein kinase D2): biochemical pActivity 7.7
- MAPK1 (mitogen-activated protein kinase 1): biochemical pActivity 7.3
- CAMK2G (calcium/calmodulin dependent protein kinase II gamma): biochemical pActivity 7.5
- JAK3 (Janus kinase 3): biochemical pActivity 7.3
- PRKCZ (protein kinase C zeta): biochemical pActivity 6.6
- AURKA (aurora kinase A): biochemical pActivity 6.1
- PRKG1 (protein kinase cGMP-dependent 1): biochemical pActivity 7.0
- NEK4 (NIMA related kinase 4): biochemical pActivity 6.1
- MAP2K1 (mitogen-activated protein kinase kinase 1): biochemical pActivity 7.5
- CLK2 (CDC like kinase 2): biochemical pActivity 8.1
- RET (ret proto-oncogene): biochemical pActivity 5.9
- NTRK3 (neurotrophic receptor tyrosine kinase 3): biochemical pActivity 7.1
- LYN (LYN proto-oncogene, Src family tyrosine kinase): biochemical pActivity 6.1
- CHEK1 (checkpoint kinase 1): biochemical pActivity 6.4
- GRK5 (G protein-coupled receptor kinase 5): biochemical pActivity 5.8
- PHKG2 (phosphorylase kinase catalytic subunit gamma 2): biochemical pActivity 6.7
- FLT1 (fms related receptor tyrosine kinase 1): biochemical pActivity 6.8
- HIPK2 (homeodomain interacting protein kinase 2): biochemical pActivity 7.5
- SGK2 (serum/glucocorticoid regulated kinase 2): biochemical pActivity 6.8
